Disease: congenital vertebral-cardiac-renal anomalies syndrome
Species: Homo sapiens
Database: GenCC gene-disease validity submissions
Identifier: MONDO:0020831

Genes (3):
- HAAO (3-hydroxyanthranilate 3,4-dioxygenase): supportive (autosomal recessive, Orphanet) PMID:28792876
- KYNU (kynureninase): supportive (autosomal recessive, Orphanet) PMID:28792876
- NADSYN1 (NAD synthetase 1): supportive (autosomal recessive, Orphanet) PMID:31883644
